HLX (H2.0 like homeobox)
Homo sapiens, ChEA3 tissue library, circulatory

Content: genes co-expressed with the factor in samples of this tissue

Co-expressed genes (300):
CD34, NRROS, VASH1, CALHM4, TM4SF18, PTP4A2P2, CAPN11, RP11-693N9.2, CPNE2, SULT1C4, ARHGEF15, HECTD3, SMAD1, ARHGAP27, PCDH12, NRARP, CCM2L, CYP26A1, OSBP2, PALD1, IL3RA, RAB15, DACH1, CETP, SLC25A25,
ARSD, INKA1, BCL6B, MTND5P4, EGR3, MARCKSL1, WNT9A, TMEM39B, RPL12P46, RAB4B, SLC67A1-AS, CRACR2B, BMF, FAM89A, MTCO1P3, JUP, DMTN, WFS1, MTMR9LP, CD40, PBX2, HMGN2P15, TM4SF1, RAPGEF1, ACE,
TMEM88, ITPKB, MYO7A, ITGA10, PDGFB, VAMP5, RP11-386I14.2, UBE2J1, BEX4, KIAA1671, RP11-809N8.5, PLA2G3, PCDH19, DYSF, CYTH2, PABPN1, WASF2, MTMR10, PRPSAP1, SLC25A29, VSIG2, DLL4, NUDT16, MAP3K11, UOX,
NOTCH4, SOX18, BCL2L11, OACYLP, PSORS1C1, OIT3, TIPE1, FDPS, SCHIP1, GIMAP1-GIMAP5, FEV, GPIHBP1, AIF1L, MAML3, TSPAN18, AC009336.19, ARL2, DUSP5, LYVE1, ESAM, S100A16, MEF2D, PODXL, RP13-104F24.1, RPL7L1P1,
GRAP, SLC16A11, CASP12, APLN, C6orf141, RP13-401N8.3, RGS3, SFXN3, SLC44A4, LMO2, MTND5P11, ROBO4, LRRC8B, HSPB1, FAM117A, EGR2, RHOJ, DIPK1B, CHKB, RIT2, RP13-104F24.3, HCRTR1, ARHGAP17, TGFBRAP1, DOK3,
ARHGEF7, SOX13, HID1, TMEM140, SLC16A13, RALGDS, KLRG1, ARSL, ZNF618, RFLNB, USHBP1, PGD, PUDP, WBP2, AC255361.1, TCN2, MTCYBP12, TRIM47, SH3BP5, KB-1125A3.10, ARL2BP, EIF3FP3, MATCAP1, MBD6, DEPP1,
DTX3, DOCK6, HNRNPA3P14, SUOX, CYB561, ZFYVE19, HNRNPA1P13, RP11-452G18.2, ERG, LIMD2, TMEM255B, DELE1, TMEM44, MANSC1, PRPF19P1, ANGEL1, CYP27A1, DRC1, RP11-137J7.3, HHEX, RP11-927P21.5, POLR2J4, FLOT2, HOXD4, UACA,
CPPED1, AC069154.4, GIMAP1, MGST2, RP11-21C4.4, MYO5C, RLN2, CLEC14A, LDB2, FDFT1, RP11-178L8.1, SMARCD1, EFCC1, MED12, LRRC43, MT-CYB, RP11-798K23.5, ATP5MC2, INPP1, SNCAIP, ENTPD8, PDE2A, SCAMP5, PLD2, PDE4B,
CATSPER1, GPR162, RNF44, PRR14, ANP32A, VPS37B, PPOX, RDX, CCL14, ATAT1, RP11-463C8.5, PIM3, RP11-208G20.2, COX6CP4, VGLL4, CMTM7, HDAC7, SELENON, SEC14L1, TSPAN15, ARVCF, STING1, L3MBTL3, GOLT1A, EEF1A1P34,
RP11-312J18.3, SF3A2, EGLN2, PPT2, CLDN7, GIPC3, FGD5, HBEGF, TAFA4, PPM1F, YJU2B, RP3-337H4.6, PGBDF, LRRC70, MAPK3, PRXL2A, PIR, MTSS1, HOXB3, TIE1, RP11-864I4.1, UBE2V2P1, DTNBP1, NHERF2, NBEAL2,
TAF1C, TNFRSF14, NHSL3, RP11-793H13.10, EIF2B2, AC108938.3, RP4-560B9.4, RP11-432I13.5, GMPR, TAMALIN, OAZ2, AC090498.1, RPS2P6, CHADL, RGL2, IER2, ARAP3, TMEM37, CLCN6, TBC1D13, REC8, CRYBB2, SPRY4, EFNB2, ECSCR,
SLC23A2, RALB, HIP1R, GLYCTK, MRI1, RPL7AP7, RP11-137N23.1, MTND4P13, CHRNA1, MARCHF8, FAM78A, PYCR2, MTATP6P2, SPTBN5, DAB2IP, EI24P2, FCGRT, GGA3, GNG11, PLCG1, ATF6B, TP53I3, RP11-46I8.4, S1PR4, HDAC5
